Pathway: Cobalamin (Cbl) metabolism
Species: Rattus norvegicus
Database: Reactome, Enrichment Map gene sets
Identifier: 10184751
Note: members projected from human orthologs

Genes (6):
Mmadhc, Mmaa, Mmut, Mmab, Mtr, Mmachc
